Organism: Homo sapiens
Source: Gene Ontology annotations
Aspect: biological process
Evidence codes: IBA biological aspect of ancestor; IDA direct assay; IEA electronic annotation

Genes annotated directly (3):
- CALHM1 (calcium homeostasis modulator 1): involved in, IDA PMID:23300080
- WWP2 (WW domain containing E3 ubiquitin protein ligase 2): involved in, IBA
- SCN10A (sodium voltage-gated channel alpha subunit 10): involved in, IDA (has input sodium(1+)) PMID:9839820

Genes annotated directly: involved in, IEA (4):
KCNJ1, KCNC1, GRIA1, STOM

Further genes annotated to more specific terms (266):
ACTN4, ADAM23, ADCYAP1R1, AFG3L2, AGT, AKAP5, AKAP6, AKAP7, AMIGO1, ANK2, ANK3, ANO6, APLNR, ASPH, ATP1A2, ATP1B1, ATP1B2, ATP1B3, ATP2A1, ATP2B4, ATPSCKMT, BDKRB1, BIN1, BPIFA1, CACNA1C,
CACNA1D, CACNA1F, CACNA2D1, CACNB1, CACNB2, CACNB3, CACNG1, CACNG6, CALCA, CALM1, CALM2, CALM3, CALML3, CAMK2D, CAPN3, CASQ1, CASQ2, CAV1, CAV3, CBARP, CD19, CD4, CD63, CEMIP, CHP1,
CLIC2, COMMD1, CRACR2A, CRBN, CRHR1, CTSS, CX3CL1, CXCL10, CXCL11, CXCL9, CXCR3, DHRS7C, DIAPH1, DLG1, DMD, DMXL2, DPP10, DPP6, DRD1, EDN1, EDNRA, EPO, F2, F2R, F2RL3,
FGF12, FGF13, FHL1, FKBP1A, FKBP1B, FKBP1C, FLNA, FMR1, FXYD1, FXYD2, FXYD3, FXYD4, FXYD5, FXYD6, FXYD6P3, FXYD7, FYN, G6PD, GNB2, GOPC, GPER1, GPR35, GRIN1, GRIN2A, GRIN2B,
GRIN2C, GRIN2D, GRM6, GSTM2, GSTO1, HAMP, HEPH, HRC, IFNG, IL13, ISCU, ITGB3, JPH1, JPH2, JPH3, JPH4, KCNAB1, KCNAB2, KCNAB3, KCNC2, KCNE1, KCNE2, KCNE3, KCNE5, KCNG1,
KCNG3, KCNG4, KCNH2, KCNIP1, KCNIP2, KCNIP3, KCNIP4, KCNJ2, KCNK16, KCNN2, KCNN4, KCNQ1, KCNRG, KCNS1, KCNS2, KCNS3, KISS1R, LACRT, LCN2, LGI1, LRRC26, LRRC38, LRRC52, LRRC55, LYN,
MCUB, MIR1-1, MIR103A1, MIR133A1, MIR192, MIR200C, MIR208A, MIR208B, MIR21, MIR210, MIR212, MIR24-1, MIR26A1, MIR29B1, MIR30D, MIR328, MIR448, MIR499A, MIR93, MMP9, MS4A1, NEDD4, NEDD4L, NEK4, NIPSNAP2,
NOS1, NOS1AP, NPPA, NPSR1, NRBP1, NRBP2, NTSR1, OPRK1, OSR1, OXSR1, P2RX1, P2RX2, P2RX3, P2RX4, P2RX5, P2RX7, P2RY6, PCSK9, PDE4B, PDE4D, PDPK1, PLA2G1B, PLCG1, PLN, PML,
PPP3CA, PPP3CB, PPP3CC, PPP3R1, PPP3R2, PRKACA, PRKCE, PRNP, PSEN2, PTK2B, PTPN3, RANGRF, RGS4, RGS9, RYR2, SCN1B, SCN5A, SELENON, SESTD1, SLC26A5, SLC30A1, SLC31A2, SLC8A1, SLMAP, SLN,
SNCA, SNTA1, SPG7, SPHK2, SRI, STAC, STAC2, STAC3, STIM1, STIM2, STIMATE, STK39, SUMO1, TCAF1, TCAF2, TCAF2C, TESC, TGFB1, THY1, TLR9, TMBIM6, TMEM38A, TMEM38B, TOR2A, TRDN,
TRPC1, TRPC3, TRPC6, UBASH3B, UBQLN1, UBR3, UCP2, UTRN, VDAC1, WNK1, WNK2, WNK3, WNK4, XCL1, YWHAE, YWHAQ

GO term: regulation of monoatomic ion transmembrane transport
Any process that modulates the frequency, rate or extent of the directed movement of ions from one side of a membrane to the other.
Identifier: GO:0034765
Synonyms: regulation of ion membrane transport; regulation of transmembrane ion transport
Parent terms: is a regulation of transmembrane transport; is a regulation of monoatomic ion transport
Regulates: regulates monoatomic ion transmembrane transport
Child terms with annotated genes: negative regulation of monoatomic ion transmembrane transport (79); positive regulation of monoatomic ion transmembrane transport (118); regulation of monoatomic anion transmembrane transport (4); regulation of monoatomic cation transmembrane transport (259)
